Disease
Homo sapiens, Enrichr library BioPlanet 2019

Set type: genes taking part in a curated pathway
Resource: https://tripod.nih.gov/bioplanet/

Genes (674):
AAAS, ACADVL, ACTB, ADAM10, ADAM12, ADAM17, ADCY1, ADCY2, ADCY3, ADCY4, ADCY5, ADCY6, ADCY7, ADCY8, ADCY9, ADD1, AKT1, AKT1S1, AKT2, AKT3, AP1B1, AP1G1, AP1M1, AP1M2, AP1S1,
AP1S2, AP1S3, AP2A1, AP2A2, AP2B1, AP2M1, AP2S1, APCS, APOA1, APOA4, APOBEC3G, APP, ARF1, ARFGAP1, ARHGEF7, ASNS, ATF3, ATF4, ATF6, ATP6V0A1, ATP6V0A2, ATP6V0A4, ATP6V0B, ATP6V0C, ATP6V0D1,
ATP6V0D2, ATP6V0E1, ATP6V0E2, ATP6V1A, ATP6V1B1, ATP6V1B2, ATP6V1C1, ATP6V1C2, ATP6V1D, ATP6V1E1, ATP6V1E2, ATP6V1F, ATP6V1G1, ATP6V1G2, ATP6V1G3, ATP6V1H, B2M, BAD, BANF1, BCHE, BCR, BRAF, BTRC, CALCA, CALM1,
CALR, CAMK4, CAMP, CANX, CASP9, CBL, CCL2, CCNH, CCNT1, CCNT2, CCR5, CD247, CD28, CD4, CD44, CD8B, CDC37, CDC42, CDK1, CDK7, CDK9, CDKN1A, CDKN1B, CEP43, CHUK,
CLTA, CLTC, CNTRL, CPE, CPSF4, CPSF6, CREB1, CSK, CST3, CTDP1, CTDSP2, CTSG, CUL5, CUL7, CUX1, CXCL8, CXCR4, CXXC1, CYBA, CYBB, DCP2, DCTN1, DDIT3, DDX11, DIS3,
DLAT, DNAJB11, DNAJB9, DNAJC3, DOCK2, EDEM1, EGF, EGFR, EIF2AK2, EIF2AK3, EIF2S1, ELL, ELMO1, ELOA, ELOB, ELOC, EPN1, EPS15, EPS15L1, ERCC2, ERCC3, ERN1, ERO1A, EXOC1, EXOC2,
EXOC3, EXOC4, EXOC5, EXOC6, EXOC7, EXOC8, EXOSC1, EXOSC2, EXOSC3, EXOSC4, EXOSC5, EXOSC6, EXOSC7, EXOSC8, EXOSC9, EXTL3, F2, FAU, FEN1, FGA, FGD1, FGF1, FGF10, FGF16, FGF17,
FGF18, FGF19, FGF2, FGF20, FGF22, FGF23, FGF3, FGF4, FGF5, FGF6, FGF7, FGF8, FGF9, FGFR1, FGFR1OP2, FGFR2, FGFR3, FGFR4, FKBP14, FOXO1, FOXO3, FOXO4, FRS2, FRS3, FYN,
GAB1, GAB2, GCG, GFPT1, GH1, GHRL, GOSR2, GRB2, GRK2, GRSF1, GSK3A, GSK3B, GSN, GTF2A1, GTF2A2, GTF2B, GTF2E1, GTF2E2, GTF2F1, GTF2F2, GTF2H1, GTF2H2, GTF2H3, GTF2H4, H19,
H2AB1, H2AC14, H2AC18, H2AC20, H2AC4, H2AC6, H2AC7, H2AX, H2AZ1, H2BC1, H2BC11, H2BC12, H2BC12L, H2BC13, H2BC14, H2BC15, H2BC17, H2BC21, H2BC26, H2BC3, H2BC4, H2BC5, H2BC9, H3-3A, H3C1,
H3C15, H4C1, HCK, HDGF, HERPUD1, HGS, HLA-A, HMGA1, HRAS, HSP90AA1, HSP90B1, HSPA1A, HSPA5, HSPG2, HYOU1, IAPP, IGF1, IGF2, IGF2BP1, IGF2BP2, IGF2BP3, IGFALS, IGFBP1, IGFBP2, IGFBP3,
IGFBP4, IGFBP5, IGFBP6, IL17RD, IL4I1, INS, IPO5, ITM2B, ITPR1, ITPR2, ITPR3, KDELR3, KHSRP, KIF5B, KL, KLB, KLF4, KLHDC3, KLK3, KPNA1, KPNB1, KRAS, KYAT1, LCK, LDHB,
LEP, LIG1, LIG4, LMNA, LRIG1, LRRFIP1, LTF, LYZ, MAP2K1, MAP2K2, MAPK1, MAPK3, MAPKAP1, MBOAT4, MBTPS1, MBTPS2, MDM2, MFGE8, MKNK1, MLST8, MMP1, MMP2, MNAT1, MSRA, MTOR,
MYC, MYDGF, MYO18A, MYO5A, NCBP1, NCBP2, NCF1, NCF2, NCF4, NELFA, NELFB, NELFCD, NELFE, NFYA, NFYB, NFYC, NMT1, NMT2, NOS1, NOS2, NOS3, NPM1, NPPA, NR4A1, NRAS,
NUP107, NUP133, NUP153, NUP155, NUP160, NUP188, NUP205, NUP210, NUP214, NUP35, NUP37, NUP42, NUP43, NUP50, NUP54, NUP58, NUP62, NUP85, NUP88, NUP93, NUP98, ODAM, PABPN1, PACS1, PAG1,
PAH, PAK2, PAPPA, PAPPA2, PARN, PCSK1, PCSK2, PDE1A, PDE1B, PDE1C, PDIA5, PDIA6, PDPK1, PHLPP1, PIK3CA, PIK3R1, PLA2G4B, PLA2G7, PLCG1, PLG, POLR2A, POLR2B, POLR2C, POLR2D, POLR2E,
POLR2F, POLR2G, POLR2H, POLR2I, POLR2J, POLR2K, POLR2L, POM121, PPIA, PPP2CA, PPP2CB, PPP2R1A, PPP2R5B, PREB, PRKACA, PRKACB, PRKACG, PRKAR1A, PRKAR1B, PRKAR2A, PRKAR2B, PRKCA, PRKCD, PRKCE, PRKCG,
PRL, PSIP1, PSMA1, PSMA2, PSMA3, PSMA4, PSMA5, PSMA6, PSMA7, PSMA8, PSMB1, PSMB10, PSMB11, PSMB2, PSMB3, PSMB4, PSMB5, PSMB6, PSMB7, PSMB8, PSMB9, PSMC1, PSMC2, PSMC3, PSMC4,
PSMC5, PSMC6, PSMD1, PSMD10, PSMD11, PSMD12, PSMD13, PSMD14, PSMD2, PSMD3, PSMD4, PSMD5, PSMD6, PSMD7, PSMD8, PSMD9, PSME1, PSME2, PSME3, PSME4, PSMF1, PTEN, PTPN11, PXN, RAB27A,
RAC1, RAE1, RAF1, RAN, RANBP1, RANBP2, RANGAP1, RBX1, RCC1, RICTOR, RNGTT, RNMT, RPL10, RPL10A, RPL11, RPL12, RPL13, RPL13A, RPL14, RPL15, RPL17, RPL18, RPL18A, RPL19, RPL21,
RPL22, RPL23, RPL23A, RPL24, RPL26, RPL26L1, RPL27, RPL27A, RPL28, RPL29, RPL3, RPL30, RPL31, RPL32, RPL34, RPL35, RPL35A, RPL36, RPL36A, RPL37, RPL37A, RPL38, RPL39, RPL3L, RPL4,
RPL41, RPL5, RPL6, RPL7, RPL7A, RPL8, RPL9, RPLP0, RPLP1, RPLP2, RPS10, RPS11, RPS12, RPS13, RPS14, RPS15, RPS15A, RPS16, RPS17, RPS18, RPS19, RPS2, RPS20, RPS21, RPS23,
RPS24, RPS25, RPS26, RPS27, RPS27A, RPS28, RPS29, RPS3, RPS3A, RPS4X, RPS4Y1, RPS5, RPS6, RPS6KB2, RPS7, RPS8, RPS9, RPSA, SAA1, SEC11A, SEC11C, SEC31A, SEH1L, SEMG1, SERP1,
SH3GL2, SH3KBP1, SHC1, SKP1, SLC11A1, SLC25A4, SLC25A5, SLC25A6, SLC30A5, SLC30A6, SLC30A7, SNAP25, SNCA, SOS1, SPCS1, SPCS2, SPCS3, SPRY1, SPRY2, SRC, SRPRA, SRPRB, SSR1, SSRP1, STAM,
STAM2, STAT1, STAT3, STAT5A, STAT5B, STX10, STX11, STX12, STX16, STX1A, STX1B, STX2, STX3, STX4, STX5, STX6, STX7, STX8, SULT1A3, SUPT16H, SUPT4H1, SUPT5H, SYT1, SYT2, SYVN1,
TAF1, TAF10, TAF11, TAF12, TAF13, TAF4, TAF4B, TAF5, TAF6, TAF9, TAT, TATDN2, TBP, TCEA1, TCIRG1, TGFB1, TGFBI, THEM4, TLN1, TPP1, TPR, TRIB3, TRIM24, TSC2, TSG101,
TSPYL2, TTR, UBA52, UBB, UBC, VAMP1, VAMP2, VPS28, VPS37A, VPS37B, VPS37C, VPS37D, WFS1, WIPI1, XBP1, XK, XPO1, XRCC4, XRCC5, XRCC6, YIF1A, YWHAB, ZBTB17, ZMYM2
